Organism: Sus scrofa
Source: Gene Ontology annotations
Aspect: molecular function
Evidence codes: IEA electronic annotation

Genes annotated directly (1):
- CTSD (cathepsin D): enables, IEA

Further genes annotated to more specific terms (40):
A0A287AQB5 A0A5G2RLT5 ASPRV1 BACE1 BACE2 CASP3 CASP7 CYM DDI1 F8S321 HM13 LOC100522849 LOC100523770 LOC100523945 LOC100524130 LOC100524300 LOC100524479 LOC100524786 LOC100737419 LOC110259249 LOC110259250 NAPSA NCSTN NRIP2 NRIP3
PAG6 PGA5 PGB PGC PIP PPAG3 PSEN1 PSEN2 Q29078 REN RSC1A1 SPPL2A SPPL2B SPPL2C SPPL3

GO term: aspartic-type peptidase activity
Catalysis of the hydrolysis of peptide bonds in a polypeptide chain by a mechanism in which a water molecule bound by the side chains of aspartic residues at the active center acts as a nucleophile.
Identifier: GO:0070001
Parent terms: is a peptidase activity
Child terms with annotated genes: aspartic-type endopeptidase activity (41)
